# ATP transmembrane transporter activity

Organism: Bos taurus
Source: Gene Ontology annotations
Aspect: molecular function
Evidence codes: IEA electronic annotation; ISS sequence or structural similarity

Enables the transfer of ATP, adenosine triphosphate, from one side of a membrane to the other.

Genes annotated directly (1):
- SLC25A41 (solute carrier family 25 member 41): enables, ISS

Genes annotated directly: enables, IEA (4):
- ANKH (ANKH inorganic pyrophosphate transport regulator)
- SLC17A9 (solute carrier family 17 member 9)
- SLC25A24 (solute carrier family 25 member 24)
- SLC25A42 (solute carrier family 25 member 42)

Further genes annotated to more specific terms (6):
A0A3Q1ME66, SLC25A25, SLC25A31, SLC25A4, SLC25A5, SLC25A6

Identifier: GO:0005347
Parent terms: is a adenine nucleotide transmembrane transporter activity; is a purine ribonucleotide transmembrane transporter activity
Child terms with annotated genes: ATP:ADP antiporter activity (5); ATP:phosphate antiporter activity (3)
